Vulto-van Silfout-de Vries syndrome
Homo sapiens, Rat Genome Database disease ontology annotations

An autosomal dominant intellectual developmental disorder characterized by delayed psychomotor development, poor expressive speech, and behavioral abnormalities that has material basis in an autosomal dominant mutation of the DEAF1 gene on chromosome 11p15.5.

Identifier: DOID:0070054
Synonyms: autosomal dominant mental retardation 24; autosomal dominant non-syndromic intellectual disability 24; IDDISBAS; intellectual developmental disorder with impaired expressive speech and behavioral abnormalities, with or without seizures; INTELLECTUAL DISABILITY, AUTOSOMAL DOMINANT 24; MRD24
Parent terms: is a autosomal dominant intellectual developmental disorder
Evidence codes: IAGP association of genotype and phenotype

Genes annotated directly (1):
- DEAF1 (DEAF1 transcription factor): IAGP from ClinVar; IAGP from OMIM; IAGP from ClinVar PMID:23020937; 3 more
